# Cebpd (CCAAT/enhancer binding protein delta) (part 1 of 2)

Organism: Mus musculus
Source: UniBind robust binding sites
Method: ChIP-seq peaks with a well-placed motif match, within 1000 bases of a transcription start site; from most of the collection's experiments

Genes with a site, most supported first (3689):
Rb1cc1, ENSMUSG00000090031, Gm28095, Gm38342, Ly96, Mcm3, Gm20587, Mir5103, ENSMUSG00000102336, ENSMUSG00000101223, Gm37127, Arid5a, Sema4c, Inpp4a, Rnf149, Il1r1, Il18rap, Poglut2, Bivm, ENSMUSG00000084817, Stat1, Idh1, Xrcc5, Slc11a1, Cyp27a1,
Cnppd1, Retreg2, Dnpep, Dock10, Slc16a14, Sp140, Gm37914, Atg16l1, Ugt1a7c, Ugt1a6b, Ugt1a6a, Hjurp, Sh3bp4, ENSMUSG00000088371, Gpr35, Septin2, Hdlbp, Sept2, Stk25, Gm28536, Relch, Pign, Zcchc2, Gm7160, Rnu4atac,
ENSMUSG00000107722, Gm37084, Rassf5, Ikbke, Gm37954, ENSMUSG00000099959, Ctse, Rab7b, Ppp1r15b, Gm26616, Gm37368, ENSMUSG00000097113, Gm28556, Gm25663, Gm29170, Rgs18, Ptgs2, Ptgs2os, Gm9687, Ptgs2os2, Ncf2, Rnasel, Tor1aip1, Tor1aip2, Cenpl,
Dars2, Prdx6, Tnfsf4, Suco, Gm16548, Mpc2, Dcaf6, Gm18407, ENSMUSG00000103242, Creg1, Hsd17b7, 3110045C21Rik, Uap1, Gm37748, Atf6, ENSMUSG00000053925, Fcrlb, Fcgr2b, Fcgr3, ENSMUSG00000094668, Cd244a, ENSMUSG00000104351, Ifi204, Ifi211, Or10aa1,
Gm15423, Desi2, Tmem63a, ENSMUSG00000089429, Degs1, Rpl21-ps1, Gm37800, Hlx, Mtarc2, Atf3, Gm37074, Ppp2r5a, Utrn, Gm46188, Rps2-ps3, Ahi1, Hbs1l, Sgk1, Mir6905, ENSMUSG00000097742, Mfsd4b3-ps, Cdk19, Cdc40, Gm48061, Gm5950,
ENSMUSG00000112766, Vsir, Gm48086, Vps26a, Hnrnph3, Pbld2, Gm31763, Rhobtb1, Gstt1, Trpm2, Dnmt3l, Arhgap45, Fam174c, Ndufs7, Tcf3, Csnk1g2, Mob3a, Izumo4, Gadd45b, ENSMUSG00000090230, Gm48195, Chpt1, Arl1, Gm4925, Gas2l3,
Slc17a8, Gm32468, Gm17745, Hal, 2310039L15Rik, 5730420D15Rik, Gm47719, Gm47718, Gm34574, Gm34921, ENSMUSG00000112082, Gm34983, Gm19233, Tmtc2, Gm15663, Gm48851, Glipr1, Rab21, ENSMUSG00000112301, Lyz2, Slc35e3, ENSMUSG00000112716, ENSMUSG00000112539, Gm35865, Sros1,
Ppm1h, Cdk4, Mbd6, ENSMUSG00000092593, Ddit3, ENSMUSG00000092384, LOC139637967, ENSMUSG00000098057, Shmt2, ENSMUSG00000086499, Il23a, Pan2, Rpl41, Rab5b, Mmp19, Osm, Zmat5, Uqcr10, Znrf3, Xbp1, Tmed4, Ppia, Tns3, Plek, Meis1,
Slc1a4, Ugp2, Gm12043, Zrsr1, Cct4, Fancl, Eml6, Kcnip1, Dock2, Ifi47, Mgat1, Gm12195, Hnrnph1, Uqcrq, ENSMUSG00000086039, Nlrp3, Dhrs7b, Prpsap2, Akap10, Gm12273, Gas7, Ndel1, Per1, Cd68, Eif4a1,
Tnfsf13, 2810408A11Rik, Neurl4, Eif5a, Dvl2, Asgr2, Bacc1, Pfn1, Dhx33, Zzef1, Cyb5d2, Mnt, Gosr1, Abhd15, Eral1, Zfp207, Gm17268, Rffl, Slfn10, Gm48467, ENSMUSG00000064856, Ccl3, Wfdc17, Lhx1, Ggnbp2,
Brip1, Brip1os, Smg8, ENSMUSG00000095969, Abcc3, Dlx4, Kat7, Gm11520, Spop, ENSMUSG00000085578, 4833417C18Rik, Gm11534, Mrpl45, Psmb3, Plxdc1, Gm12359, Casc3, Eif1, Dhx58, Stat5b, Stat3, Plekhh3, Cd300lg, G6pc3, Hdac5,
Mir8101, Nmt1, Spata32, Taco1, ENSMUSG00000085255, Ddx42, Ccdc47, Tex2, Amz2, Arsg, Slc16a6, Abca8b, Kcnj2, Btf3-ps13, Cd300ld, Cd300lf, Fdxr, H3f3b, Wbp2, Tmc6, Cyth1, Cbx4, Mafg, Pycr1, Dus1l,
Csnk1d, Iah1, ENSMUSG00000057160, 5430401H09Rik, ENSMUSG00000112865, Agmo, ENSMUSG00000096349, Nfkbia, Mia2, Mis18bp1, Dhrs7, Hif1a, ENSMUSG00000112096, Rdh12, Psen1, Gm47748, Numb, Riox1, Gm26571, Acot1, Mideas, Flvcr2, Gm48873, Ddx24, Vrk1,
ENSMUSG00000113478, Ppp2r5c, Gm19605, Gm26912, ENSMUSG00000097081, Pld4, Tex22, Ighv1-47, ENSMUSG00000096074, ENSMUSG00000106599, Gm5034, ENSMUSG00000094075, Zfp386, Gtpbp4, Mtr, Tbce, H4c8, Gm11335, H3c7, H2bc9, Ripor2, ENSMUSG00000085603, ENSMUSG00000113216, Uqcrfs1, 4930401O12Rik,
Nqo2, Rreb1, Dtnbp1, Kif13a, Fgd3, Iars1, Nfil3, Higd2a, Nop16, Lman2, Tifab, ENSMUSG00000021557, Naa35, Fbp2, Gm47602, Ctsl, ENSMUSG00000110393, Ptdss1, Mterf3, Zfp493, Zfp273, ENSMUSG00000112964, Cast, Mctp1, ENSMUSG00000114372,
Lhfpl2, Gfm2, Nsa2, Enc1, Gm5086, Arl15, Nnt, ENSMUSG00000116207, Oxsm, Gm47794, Ndst2, Samd8, ENSMUSG00000114352, Lrmda, Rps24, Gm26660, Gm47921, ENSMUSG00000093034, Eaf1, Mettl6, Ankrd28, Arhgap22, Ptger2, Ero1a, Gm18811,
Lgals3, Dlgap5, Klhl33, Gm49342, Pnp, Pnp2, Rnase4, Ang, Tmem253, Prmt5, Ngdn, Dcaf11, ENSMUSG00000053588, Tgm1, Arl11, Dleu2, ENSMUSG00000099039, ENSMUSG00000102151, Wdfy2, Mir8098, Mir6539, Sorbs3, Lrrc63, Lcp1, Slc25a30,
Gm48931, Gm30246, Gm34589, ENSMUSG00000114980, Selenop, Gm20957, Gm49095, Fyb1, ENSMUSG00000115715, Pabpc1, Klf10, Azin1, Angpt1, Ebag9, Samd12, Atad2, Fbxo32, Gm15943, Trib1, Gm37947, Adcy8, Slc45a4, Scrib, Mroh1, Csf2rb,
Josd1, Atf4, Gm49406, Rangap1, Xrcc6, Desi1, Parvg, Gm49173, Prkag1, Tuba1a, Gm49450, Tuba1c, Tmbim6, Soat2, Zfp740, Prr13, Gpr84, ENSMUSG00000085048, Gm15885, Nagpa, Alg1, Litaf, Mpv17l, Pdxdc1, Gm18334,
Ppm1f, AA914427, ENSMUSG00000087556, Klhl24, Cyp2ab1, Abcc5, Eif4g1, Gm26569, Dlg1, Bex6, Dynlt2b, Heg1, Itgb5, Ccdc191, Qtrt2, Naa50, Ift57, Cd47, ENSMUSG00000022639, Gm49604, D16Ertd472e, Mir6367, Ifngr2, Cryzl1, ENSMUSG00000097139,
ENSMUSG00000116927, Gm48978, 1600002D24Rik, B230307C23Rik, ENSMUSG00000097874, Gm21926, Acat2, Tbp, Psmb1, Chd1, Hcfc1r1, Thoc6, Pkmyt1, Jmjd8, Mettl26, Rab40c, Atp6v0e, Kifc5b, Rpl10a, Gm49889, Mapk14, Stk38, Trp53cor1, ENSMUSG00000117050, Rab44,
Ppil1, Pi16, Gm36199, ENSMUSG00000117575, Kifc1, Lst1, Atp6v1g2, Nfkbil1, H2-D1, Ier3, Flot1, Mdc1, Gnl1, Prr3, ENSMUSG00000092368, ENSMUSG00000092240, Slc25a27, Cyp39a1, ENSMUSG00000089849, Trerf1, Ccnd3, Tomm6, Tomm6os, Trem1, Trem3,
Trem2, Mocs1, Gm20540, Sgo1, Dpp9, Dus3l, Gm49887, Gtf2f1, ENSMUSG00000109739, Tnfsf14, C3, Adgre1, Gm17133, Tgif1, Myl12a, Gm49909, Xdh, Nlrc4, ENSMUSG00000117375, Prepl, Camkmt, ENSMUSG00000117414, Gm20939, Map3k8, 4833419F23Rik,
Gm50096, Arhgap12, Ccny, ENSMUSG00000117573, Mocos, Bin1, Apc, Etf1, Slc35a4, Apbb3, Tmco6, Pcdhgb5, Gm29994, Spry4, ENSMUSG00000118257, Arhgap26, Gm31019, Lars1, ENSMUSG00000088804, Synpo, Csf1r, Hmgxb3, Txnl1, Wdr7, Nars1,
Malt1, Ska1, Smad7, Gm20544, F830208F22Rik, Ptgr3, Cndp2, Tcirg1, Ankrd13d, Sf3b2, Gm50203, ENSMUSG00000098974, ENSMUSG00000043488, Neat1, ENSMUSG00000098986, Ehd1, Gm14963, Sf1, Rasgrp2, Gm50151, Rps6ka4, Prdx5, Mark2, Nxf1, Hnrnpul2,
Ttc9c, Gm50139, Gm50345, Fen1, Tmem258, ENSMUSG00000118330, Slc15a3, ENSMUSG00000118027, Patl1, Gm45116, Mpeg1, Fam111a, Gcnt1, Anxa1, Gda, Smarca2, D930032P07Rik, 9130016M20Rik, Lipn, A330032B11Rik, Cpeb3, Ffar4, Sorbs1, Blnk, Pi4k2a,
Marveld1, Got1, BC037704, Cutc, Cox15, Slk, ENSMUSG00000092966, Itprip, Gm30381, Add3, ENSMUSG00000097636, Atrnl1, Csf2ra, Dclre1c, Cdnf, Msantd7, Hspa14, Echdc3, Gm37851, 4930447M23Rik, Apbb1ip, Pdss1, ENSMUSG00000069136, Il1rn, Gm13459,
Man1b1, Fut7, Card9, Slc2a6, Wdr5, Tbc1d13, Slc25a25, St6galnac6, ENSMUSG00000086904, Gm13556, ENSMUSG00000085201, Zeb2, Zeb2os, Tnfaip6, Cytip, Cd302, Tank, Ttc21b, Cers6, Dhrs9, Gm13632, Slc25a12, Hat1, Map3k20, Sestd1,
Cerkl, Nup35, Calcrl, Clp1, Fnbp4, Celf1, Nr1h3, Ddb2, Dgkz, Phf21a, Pex16, Cry2, ENSMUSG00000085261, ENSMUSG00000075020, Gm13872, Nat10, Arl14ep, Knl1, Chac1, Morrbid, Tmem87b, Ckap2l, Gm14023, Il1b, Sirpa,
Siglec1, Ap5s1, ENSMUSG00000082044, Gm14052, Xrn2, Gins1, Trib3, Foxs1, Tm9sf4, Acss2, Rbm39, Rab5if, Gm14221, Top1, Fitm2, ENSMUSG00000053353, Elmo2, Zmynd8, Gm14321, ENSMUSG00000087684, Zfp217, Cass4, Zbp1, Ctsz, Gid8,
Dido1, Gm37647, Tpd52, Gm5150, ENSMUSG00000082766, Gyg1, Mir3092, Mynn, Exosc9, Slc7a11, ENSMUSG00000036381, Mbnl1, Slc33a1, 4931440P22Rik, Ccnl1, Gm37305, Ift80, Smc4, Serpini1, Pdcd10, 6430573P05Rik, Tmem154, Cd1d1, Khdc4, Zbtb7b,
Il6ra, Gm42809, Npr1, Ilf2, S100a13, S100a1, Them4, Snx27, Prune1, Mindy1, Golph3l, Gm42671, H4c14, Gm38227, ENSMUSG00000087610, Csde1, Gm15471, I830077J02Rik, Lrif1, Sars1, Extl2, Slc30a7, Gm29736, Tifa, Gm9408,
Gm42822, Trmt10a, Mttp, Gbp7, Gbp2, Sh3glb1, Znhit6, Bcl10, Ctbs, ENSMUSG00000085295, Asph, Tmem67, 4930480G23Rik, C9orf72, ENSMUSG00000084828, Stra6l, Ccdc180, Lexis1, Rad23b, Ptgr1, Ptbp3, ENSMUSG00000046145, Slc31a2, Slc31a1, Fkbp15,
Pole3, 4933430I17Rik, Rgs3, Tlr4, Dmac1, Hacd4, Pgm1, Txndc12, Btf3l4, Nrdc, Ttc39a, Ttc39aos1, Tal1, Nsun4, Btbd19, Plk3, Gm12862, Ppt1, Macf1, Mir6398, Csf3r, Stk40, Psmb2, Yars1, S100pbp,
ENSMUSG00000087575, Hdac1, Pef1, Epb41, ENSMUSG00000070717, Rps6ka1, Pdik1l, Pafah2, Tmem50a, Fuca1, Hmgcl, ENSMUSG00000101493, Gm21969, Rcc2, Spen, Dhrs3, Tnfrsf1b, Miip, Fv1, Mthfr, Clcn6, ENSMUSG00000084807, Zbtb48, Gpr153, Kcnab2,
Pex10, Nadk, Mib2, Ssu72, Abcb1a, Abcb1b, Gm5106, Hgf, Napepld, Srpk2, Abcf2, Nub1, Prkag2, 2900005J15Rik, Il6, Gm43660, Babam2, Depdc5, Gm42507, Slc2a9, Gm40304, Tmem156, Tmem33, Gm40314, Ociad1,
Fip1l1, Srd5a3, ENSMUSG00000106282, Gm24524, Dck, Gm19619, Septin11, Gm43173, Ccng2, Anxa3, Gm33370, Abraxas1, Gm43514, Gpat3, ENSMUSG00000087611, Arhgap24, Aff1, Zfp326, Btbd8, Galnt9, ENSMUSG00000085713, Gm9936, Slc8b1, Drc10, Tpcn1,
Naa25, Acad10, Brap, Camkk2, Gm43684, Hcar2, Tmed2, Aacs, Vkorc1l1, Gusb, Rabgef1, Abhd11, Baz1b, Orai2, Prkrip1, Sh2b2, Fis1, Trim56, Adap1, Cox19, Gpr146, Tnrc18, Bri3, Trrap, Pdap1,
Bud31, Ptcd1, Cpsf4, Gm15739, Gm42791, 5930430L01Rik, N4bp2l1, Sem1, Tfec, ENSMUSG00000085264, Ing3, Gcc1, Atp6v1f, Klhdc10, Lncpint, 2210408F21Rik, Ift56, Lrrc61, Gpnmb, Hnrnpa2b1, Cbx3, Hoxa1, Hotairm1, ENSMUSG00000098537, ENSMUSG00000108060,
Hpgds, Gm42889, Rpia, Gm23346, Gm26628, Sh2d6, Gm17034, Tex261, Nagk, ENSMUSG00000101655, Copg1, Gm44249, ENSMUSG00000108185, Shq1, Gm43963, Gm43912, Hrh1, Tmcc1, Hnrnpf, ENSMUSG00000093105, Bms1, Ccdc77, Gm16556, Apobec1, Clec4n,
Clec4d, Clec4e, Gapdh, Ltbr, Tnfrsf1a, ENSMUSG00000101191, 9330179D12Rik, Gm43635, ENSMUSG00000056771, ENSMUSG00000107946, Clec2d, 2310001H17Rik, Clec12a, Klra17, Klra2, Ybx3, Dusp16, Cdkn1b, Lockd, H2aj, ENSMUSG00000105415, Eps8, Ldhb, Sult6b2, ENSMUSG00000107839,
Etfrf1, Dnai7, Gm44086, Tarm1, Tfpt, Prpf31, Tmem150b, Ube2m, C5ar2, Dact3, 9330104G04Rik, Irf2bp1, Qpctl, Snrpd2, Eml2, Mir330, Fosb, Apoc2, Arhgef1, Atp1a3, Dedd2, ENSMUSG00000108523, Gsk3a, B9d2, Ccdc97,
Hnrnpul1, Egln2, Gm44641, Zfp607a, Eid2b, Plekhg2, Hnrnpl, Gm44702, Catsperg1, Zfp568, Zfp260, 1700020L13Rik, Wdr62, Tyrobp, Cebpg, AI987944, Gm17102, 2610021A01Rik, 2310002F09Rik, Pnkp, Rras, Gys1, Ruvbl2, ENSMUSG00000076036, Ftl1,
ENSMUSG00000110350, Dbp, Gm45737, Uevld, Misfa, Spty2d1, Gm32031, Gm14377, E2f8, Prmt3, Gas2, Tubgcp5, Gm27252, Gm32633, ENSMUSG00000069196, Akap13, ENSMUSG00000087896, Isg20, Gm21057, Ttll13, Fes, Stard5, Gm16638, Gm45838, Ctsc,
Gm44704, Gm44861, Pcf11, Gm15413, Rab6a, Mrpl48, Fam168a, P2ry6, ENSMUSG00000109171, Clpb, Folr1, Trim12a, Gm15133, Tmem41b, Gm25636, Sbf2, Ampd3, Ccp110, Lyrm1, Polr3e, Igsf6, Il4ra, Spns1, Atxn2l, Nupr1,
Cd2bp2, Sephs2, Gm44729, Itgal, Fbrs, Ctf1, Mcmbp, Sec23ip, Gm44672, Acadsb, Ikzf5, Eef1akmt2, Ptpre, Inpp5a, Echs1, Ifitm6, Rnh1, Rplp2, Cracr2b, Chid1, Cars1, ENSMUSG00000086828, Tnfrsf26, E230032D23Rik, Tnfrsf23,
Nadsyn1, Dhcr7, Gm16180, Evi5l, Elavl1, Tnfsf13b, 4833411C07Rik, ENSMUSG00000109291, Ing1, Mcf2l, ENSMUSG00000091443, Cdc16, Xkr5, Atp7b, Alg11, Adam9, Letm2, ENSMUSG00000043794, Gm45411, Erlin2, Rab11fip1, Eif4ebp1, Tti2, Snord13, Rbpms,
AI429214, ENSMUSG00000085672, Irf2, Gm16675, Gm45479, Tmem192, Gm45242, Marchf1, Ndufa13, Tssk6, Kxd1, Colgalt1, Hmox1, Gm8077, Tecr, Mri1, Gcdh, Adcy7, Snx20, Aktip, Nudt21, Ogfod1, Herpud1, Gm15890, Phaf1,
Dpep2, ENSMUSG00000054069, Ist1, Aars1, Rfwd3, Znrf1, ENSMUSG00000090217, Cotl1, Gm38379, Mir7687, ENSMUSG00000104484, ENSMUSG00000097812, Cyba, Gm16237, Cwf19l2, Casp1, Casp4, Mmp8, Mmp27, Maml2, Panx1, Cep295, Yipf2, Timm29, Zbtb44,
ENSMUSG00000111673, Gm38346, Tbrg1, Or8g2, ENSMUSG00000111167, Dpagt1, Hmbs, Jaml, Pafah1b2, Sdhd, Timm8b, ENSMUSG00000097111, Gm47175, Man2c1, Man2c1os, Neil1, Scamp2, Pkm, Myo9a, Senp8, ENSMUSG00000052143, ENSMUSG00000094201, Smad6, Aqp9, Polr2m,
Elovl5, C920006O11Rik, Phip, Tent5a, Syncrip, ENSMUSG00000111666, Plscr4, Gm29395, Slc9a9, Faim, Nck1, Trf, Dcaf1, Rhoa, Tcta, Gpx1, Gm37401, Ptpn23, Gm10030, Azi2, Acaa1a, Acvr2b, Sacm1l, Lztfl1, Fyco1,
Gm2774, 2010315B03Rik, Tfe3, Ftsj1, Gm14493, Gm14524, ENSMUSG00000082855, Lonrf3, F9, Eola1, Flna, Prkx, Mir223hg, Ogt, Gm14860, Ftx, Tlr13, Diaph2, Gla, Hnrnph2, Morf4l2, Gm8534, Sat1, Gm15201, Gm15232,
Tlr8, Mid1, G530011O06Rik, Slco5a1, Tram2, Lmbrd1, Ptp4a1, Eif5b, Txndc9, Snord89, 1700066B17Rik, Map4k4, Il1rl2, Gm23126, Wdr75, Nemp2, Inpp1, Hibch, Coq10b, ENSMUSG00000103030, Mob4, Maip1, Tyw5, Tmem237, ENSMUSG00000097573,
Sumo1, Bmpr2, Abi2, Rpe, ENSMUSG00000093843, Rpl37a, Aamp, Pnkd, Tmbim1, Ctdsp1, Ankzf1, Atg9a, Tuba4a, Farsb, Rhbdd1, Trip12, Fbxo36, Mir8096, Usp40, Gm15373, Gm38130, Gm29336, Arl4c, ENSMUSG00000101662, Cops9,
Pask, Ppp1r7, Dtymk, Macir, Gin1, Ppip5k2, Pam, ENSMUSG00000100247, Vps4b, Serpinb2, Ralb, Dbi, 3110009E18Rik, Insig2, Gm37174, Ccdc93, Slc35f5, Zranb3, R3hdm1, Rab29, Rbbp5, 6030442K20Rik, Mdm4, Gm29257, Nav1,
Gm15850, ENSMUSG00000102822, ENSMUSG00000103152, Gm37045, ENSMUSG00000077516, Tpr, Odr4, Niban1, Nmnat2, Mr1, Stx6, Axdnd1, Tor3a, Gm37731, Tnn, 2810442N19Rik, Mettl18, Firrm, Gm16587, Sft2d2, Mpzl1, Rcsd1, ENSMUSG00000102363, Gm37856, Gm37982,
Nuf2, Gm37030, Mir7683, Slamf6, Igsf8, Slamf9, Dusp23, Mndal, Ifi203, Or10aa3, Zbtb18, Gm26801, Drc8, Smyd3, Ahctf1, ENSMUSG00000073486, Rab3gap2, Gm38161, Pacc1, ENSMUSG00000094131, Gm16897, Cr1l, Plekhg1, Mthfd1l, Esr1,
Fbxo5, Sash1, Adgb, Stx11, Aig1, Hivep2, Gm48845, Txlnb, Gm20655, Tnfaip3, Ifngr1, Pde7b, Vnn3, Med23, L3mbtl3, Zup1, Calhm6, Dse, Tube1, Fam229b, Traf3ip2, Gm16364, Gtf3c6, ENSMUSG00000065870, Snord3a,
Mical1, Scml4, Bend3, Gm48065, Gm47388, ENSMUSG00000112212, Gm49339, Lilrb4b, Lilrb4a, ENSMUSG00000112843, Gopc, Man1a, Gm16998, Ranbp2, Srgn, Kifbp, ENSMUSG00000105203, Ddx50, Gm48072, ENSMUSG00000112619, Zwint, Bcr, Gm46234, Gstt2, Mif,
Smarcb1, Slx9, ENSMUSG00000112662, Cstb, ENSMUSG00000112623, ENSMUSG00000112842, Hacl2, 2610008E11Rik, Tmem259, ENSMUSG00000095615, Abca7, Rexo1, Timm13, Zbtb7a, Pias4, Dapk3, ENSMUSG00000053603, Apba3, Mrpl54, Cactin, Sirt6, Gm4799, Chst11, Gm38575, ENSMUSG00000054027,
Dram1, Bltp3b, Ikbip, Apaf1, Cdk17, Elk3, Lta4h, Plxnc1, Gm29684, ENSMUSG00000094523, Btg1, ENSMUSG00000111923, ENSMUSG00000090665, Osbpl8, ENSMUSG00000112246, Tbc1d15, Thap2, Zfc3h1, Nup107, Rap1b, ENSMUSG00000112711, Irak3, Tbk1, Xpot, Gm47862,
Slc16a7, Tspan31, A730063M14Rik, B4galnt1, Dtx3, F420014N23Rik, Dctn2, Spryd4, Stat2, Cnpy2, Rnf41, Suox, Ormdl2, Sarnp, Limk2, 4921536K21Rik, Dusp18, Lif, Thoc5, Dbnl, Ddx56, H2az2, Ccm2, Ikzf1, ENSMUSG00000085652,
Fbxo48, Eldr, Rab1a, Lgalsl, Gm12037, Wdpcp, Mdh1, ENSMUSG00000077621, Bcl11a, Rps27a, Clhc1, Rtn4, ENSMUSG00000085772, Nprl3, Gm12148, Pttg1, Il12b, Ublcp1, ENSMUSG00000086686, Med7, Rack1, Trim41, Gm16170, 9930111J21Rik2, Or2v1,
Nhp2, Jade2, Xtbd1, ENSMUSG00000093006, Hspa4, Irf1, Slc22a4, Tnip1, Slc36a1os, G3bp1, Mfap3, Fam114a2, Larp1, Cnot8, Sh3bp5l, Zfp672, Trim11, 2310058D17Rik, Mrpl55, 2610507I01Rik, Zkscan17, 4933439C10Rik, 4930412M03Rik, Alkbh5, Tmem11,
Usp22, Aldh3a2, Gm45605, Ubb, ENSMUSG00000087120, Snord49b, Snord49a, 2410006H16Rik, Zfp287, Zkscan6, Tmem220, Slc25a35, Pfas, Gm12306, ENSMUSG00000088787, Cntrob, Trappc1, Cyb5d1, Naa38, Kdm6b, Fxr2, Gm12309, Tnfsfm13, Tnfsf12, Polr2a,
Chrnb1, Tmem256, Kctd11, Mir6924, Phf23, Slc16a13, Arrb2, Med11, Scimp, C1qbp, Pimreg, Ankfy1, Sgsm2, Mir22hg, Pitpna, Inpp5k, Myo1c, Tmigd1, Taok1, Rab34, Lyrm9, Nos2, Nf1, Evi2b, Tefm,
C030013C21Rik, ENSMUSG00000109297, Ccl12, Slfn8, Slfn2, Slfn3, ENSMUSG00000083161, Slfnlnc, Ap2b1, Taf15, Dhrs11, 4930502E09Rik, Ppm1d, Bcas3, Bcas3os2, Med13, Cltc, Dhx40, ENSMUSG00000099291, ENSMUSG00000104856, Mtmr4, Mir142b, Mir142, Tspoap1, Mks1,
Utp18, Mbtd1, Ankrd40, Phb1, Zfp652, Zfp652os, Snf8, Gm11537, Sp2, Tbkbp1, Snora21, Rpl23, Fbxo47, Gm11630, Arl5c, Cdk12, Mien1, Gm12352, Ormdl3, Csf3, Msl1, Cdc6, Hspb9, Coasy, Cntnap1,
Ccr10, Becn1, Rnd2, Nbr1, Brca1, Rdm1, ENSMUSG00000065767, Atxn7l3, Fzd2, Hexim1, Hexim2, Plekhm1, Gm11640, Map3k3, Strada, Ftsj3, Psmc5, Ddx5, Gm11706, Gm11707, 1810010H24Rik, Mir6932, Gna13, ENSMUSG00000086733, Abca8a,
Cd300e, Nherf1, Sumo2, Llgl2, Unk, Unc13d, Ubald2, Rhbdf2, Jmjd6, Mettl23, Mfsd11, Srsf2, Sec14l1, Usp36, Lgals3bp, Engase, Cbx8, Gaa, Mir1932, Slc38a10, ENSMUSG00000085636, Mrpl12, P4hb, Myadml2, Myadml2os,
Slc16a3, Cybc1, Tbcd, Dtnb, Dnajc27, Cenpo, Ptrhd1, Fkbp1b, Wdcp, Sdc1, ENSMUSG00000096940, Laptm4a, Rad51ap2, Trib2, ENSMUSG00000097580, Rock2, Hpcal1, Gm49326, ENSMUSG00000113745, ENSMUSG00000113669, Adi1, Dld, Hbp1, ENSMUSG00000112171, Atxn7l1,
Lrrc72, Etv1, Ifrd1, Gm7008, Gm47954, Dock4, Dnajb9, Mir5627, Pnpla8, Gm47096, G2e3, ENSMUSG00000064489, Prorp, Gm527, ENSMUSG00000112950, Arid4a, 3110056K07Rik, Gm47556, Gm8075, Gm39473, Wdr89, Syne2, Vti1b, Rad51b, Zfyve26,
ENSMUSG00000112545, ENSMUSG00000097729, Actn1, Gm30025, Med6, Gm49654, Gm47943, ENSMUSG00000113776, Ptgr2, Fam161b, Coq6, Eif2b2, Gm46369, Nek9, Adck1, Gm5655, Sel1l, Gpr65, Kcnk13, Dglucy, Cpsf2, Ndufb1, Serpina3f, Gm24334, Syne3,
Gm47650, Wars1, Wdr25, Tecpr2, Cinp, Gm48405, Ankrd9, Gm48248, Adss1, ENSMUSG00000094787, Ighv1-55, Ighv1-63, ENSMUSG00000106601, Esyt2, Gm48079, Rapgef5, Gm47507, Wdr37, Gm48374, Idi1, Gm48574, Lgals8, Lyst, B3galnt2, Elmo1
